GO term: 5-oxoprolinase (ATP-hydrolyzing) activity
Species: Bos taurus
Database: Gene Ontology annotations
Description: Catalysis of the reaction: 5-oxo-L-proline + ATP + 2 H2O = L-glutamate + ADP + 2 H+ + phosphate.
Identifier: GO:0017168
Parent terms: is a hydrolase activity, acting on carbon-nitrogen (but not peptide) bonds, in cyclic amides
Aspect: molecular function
Evidence codes: IBA biological aspect of ancestor; IDA direct assay; IEA electronic annotation

Genes annotated directly (1):
- OPLAH (5-oxoprolinase, ATP-hydrolysing): enables, IDA PMID:14993790; IEA; IBA
